Disease: cone-rod dystrophy 13
Species: Danio rerio
Database: Alliance of Genome Resources disease annotations
Description: A cone-rod dystrophy that has material basis in mutation in the RPGRIP1 gene on chromosome 14q11.2.
Identifier: DOID:0111016
Synonyms: cone-rod dystrophy 4; CORD13
Parent terms: is a cone-rod dystrophy; is a retinitis pigmentosa
Evidence codes: IEA electronic annotation

Associated genes (1):
- rpgrip1 (RPGR interacting protein 1): implicated via orthology, IEA based on RPGRIP1 (Hsa)
